Organism: Rattus norvegicus
Source: Rat Genome Database disease ontology annotations
Evidence codes: IDA direct assay; IEP expression pattern; ISO sequence orthology

Genes annotated directly (68):
- Ier3 (immediate early response 3): ISO from CTD PMID:16835338
- Usp13 (ubiquitin specific peptidase 13): ISO from CTD PMID:16835338
- Mir155 (microRNA 155): ISO PMID:27913196
- Rnf20 (ring finger protein 20): ISO PMID:21136906
- Crp (C-reactive protein): ISO from CTD PMID:22521605
- Gsr (glutathione-disulfide reductase): IEP PMID:25209654
- Il1b (interleukin 1 beta): ISO from CTD PMID:16835338
- Ccl20 (C-C motif chemokine ligand 20): ISO from CTD PMID:16835338
- Mir145 (microRNA 145): ISO from CTD PMID:29705342
- Zfand6 (zinc finger AN1-type containing 6): ISO from CTD PMID:16835338
- Mt1a (metallothionein 1a): ISO from CTD PMID:19953893
- Minpp1 (multiple inositol-polyphosphate phosphatase 1): ISO from CTD PMID:16835338
- Sod2 (superoxide dismutase 2): ISO from CTD PMID:16835338
- Il1rn (interleukin 1 receptor antagonist): ISO from CTD PMID:16835338
- Ndufb8 (NADH:ubiquinone oxidoreductase subunit B8): ISO from CTD PMID:16835338
- Mettl14 (methyltransferase 14, N6-adenosine-methyltransferase non-catalytic subunit): ISO from CTD PMID:35226250
- Rfx3 (regulatory factor X3): ISO from CTD PMID:16835338
- Tnfaip6 (TNF alpha induced protein 6): ISO from CTD PMID:16835338
- Pnp (purine nucleoside phosphorylase): ISO from CTD PMID:18414634
- Pias1 (protein inhibitor of activated STAT, 1): ISO from CTD PMID:16835338
- Igf2bp2 (insulin-like growth factor 2 mRNA binding protein 2): ISO from CTD PMID:35226250
- Tp53 (tumor protein p53): ISO from CTD PMID:18621066
- Ercc3 (ERCC excision repair 3, TFIIH core complex helicase subunit): ISO from CTD PMID:12569548
- Uso1 (USO1 vesicle transport factor): ISO from CTD PMID:16835338
- Trappc10 (trafficking protein particle complex subunit 10): ISO from CTD PMID:16835338
- Inpp5a (inositol polyphosphate-5-phosphatase A): ISO from CTD PMID:25759212
- Rgs1 (regulator of G-protein signaling 1): ISO from CTD PMID:16835338
- N4bp2l2 (NEDD4 binding protein 2-like 2): ISO from CTD PMID:16835338
- Atxn7 (ataxin 7): ISO from CTD PMID:16835338
- Cd44 (CD44 molecule): ISO from CTD PMID:16835338
- Aqp9 (aquaporin 9): ISO from CTD PMID:19805235
- Ccl4 (C-C motif chemokine ligand 4): ISO from CTD PMID:16835338
- Ube2e1 (ubiquitin-conjugating enzyme E2E 1): ISO from CTD PMID:16835338
- Tnf (tumor necrosis factor): ISO from CTD PMID:16835338
- Alad (aminolevulinate dehydratase): IEP PMID:19022878
- Akap9 (A-kinase anchoring protein 9): ISO from CTD PMID:16835338
- Ptx3 (pentraxin 3): ISO from CTD PMID:16835338
- Krt10 (keratin 10): ISO from CTD PMID:19953893
- Ccrl2 (C-C motif chemokine receptor like 2): ISO from CTD PMID:16835338
- Nlrp3 (NLR family, pyrin domain containing 3): ISO from CTD PMID:35226250
- Cxcl2 (C-X-C motif chemokine ligand 2): ISO from CTD PMID:16835338
- Sox18 (SRY-box transcription factor 18): ISO from CTD PMID:16835338
- Zfp267 (zinc finger protein 267): ISO from CTD PMID:16835338
- Tra2a (transformer 2 alpha): ISO from CTD PMID:16835338
- Ercc4 (ERCC excision repair 4, endonuclease catalytic subunit): ISO from CTD PMID:12569548
- Cdkn1a (cyclin-dependent kinase inhibitor 1A): ISO PMID:11860939
- Golga4 (golgin A4): ISO from CTD PMID:16835338
- Mthfr (methylenetetrahydrofolate reductase): ISO from CTD PMID:24384392
- Hspa1a (heat shock protein family A (Hsp70) member 1A): ISO from CTD PMID:16835338
- Gadd45b (growth arrest and DNA-damage-inducible, beta): ISO from CTD PMID:16835338
- Il1a (interleukin 1 alpha): ISO from CTD PMID:16835338
- Srp68 (signal recognition particle 68): ISO from CTD PMID:16835338
- Peli1 (pellino E3 ubiquitin protein ligase 1): ISO from CTD PMID:16835338
- Kcnj2 (potassium inwardly-rectifying channel, subfamily J, member 2): ISO from CTD PMID:16835338
- Mapt (microtubule-associated protein tau): treatment, IDA PMID:40204291
- Pfkfb3 (6-phosphofructo-2-kinase/fructose-2,6-biphosphatase 3): ISO from CTD PMID:16835338
- Sfpq (splicing factor proline and glutamine rich): ISO from CTD PMID:16835338
- Nr4a2 (nuclear receptor subfamily 4, group A, member 2): ISO from CTD PMID:16835338
- Id2 (inhibitor of DNA binding 2): ISO from CTD PMID:16835338
- Rufy3 (RUN and FYVE domain containing 3): ISO from CTD PMID:16835338
- Skil (SKI-like proto-oncogene): ISO from CTD PMID:16835338
- Cd83 (CD83 molecule): ISO from CTD PMID:16835338
- Tnik (TRAF2 and NCK interacting kinase): ISO from CTD PMID:16835338
- Ercc1 (ERCC excision repair 1, endonuclease non-catalytic subunit): ISO from CTD PMID:12569548
- As3mt (arsenite methyltransferase): ISO from CTD PMID:21447609
- Taf1d (TATA-box binding protein associated factor, RNA polymerase I subunit D): ISO from CTD PMID:16835338
- Pde4b (phosphodiesterase 4B): ISO from CTD PMID:16835338
- Ssbp1 (single stranded DNA binding protein 1): ISO from CTD PMID:16835338

Disease: Arsenic Poisoning
Disorders associated with acute or chronic exposure to compounds containing ARSENIC (ARSENICALS) which may be fatal. Acute oral ingestion is associated with gastrointestinal symptoms and an encephalopathy which may manifest as SEIZURES, mental status changes, and COMA. Chronic exposure is associated with mucosal irritation, desquamating rash, myalgias, peripheral neuropathy, and white transverse (Mees) lines in the fingernails. (Adams et al., Principles of Neurology, 6th ed, p1212)
Identifier: DOID:9007964
Synonyms: Arsenical Neurotoxicity Syndrome; Arsenical Neurotoxicity Syndromes; Arsenic Encephalopathies; Arsenic Encephalopathy; Arsenic-Induced Polyneuropathies; Arsenic Induced Polyneuropathy
Parent terms: is a Poisoning; is a Heavy Metal Poisoning, Nervous System
